KLF2 (KLF transcription factor 2)
Homo sapiens, ChEA3 tissue library, upper GI

Content: genes co-expressed with the factor in samples of this tissue

Co-expressed genes (300):
RNASE6 MS4A7 CD86 TYROBP DOK2 C1QA DNAJB1 FCER1G AIF1 SPNS3 CSF1R LY96 CXCR4 WAS FOLR2 LAIR1 HLA-DMA DUSP1 SRGN FTL FYB1 HLA-DRB3 SIGLEC7 C1QB C1QC
GPR183 CCDC152 HLA-DMB TFEC PLD4 HCST C3AR1 GMFG HLA-DPB1 MS4A4A CLIC2 HLA-DRB4 MAF CD300LB RGS2 CST3 HLA-DPA1 LTC4S CYRIA MNDA PTPRC IGFLR1 CTD-2192J16.22 PARVG RNASE1
HLA-DRB1 RGS1 GADD45B FPR1 MS4A6A HLA-DRA AL049794.1 CD74 AC016549.1 VMO1 MAFB RCSD1 FES HPGDS LYVE1 ING1 IER5 CTD-2651B20.4 DPEP2 SLC40A1 CXCL16 FCGRT RP11-548K12.2 ADGRG5 SCB-64M4.1
C19orf84 GPR171 GNPTG VSIG4 RGS18 HHEX TNF CCR1 CCN2 OTULINL RP11-101O6.2 SNX20 UBA52P7 ZFAND2A FCGR1A TPT1 EVI2A CTD-2290C23.2 CD4 TNFRSF1B LGMN ARHGAP25 ADAP2 HSPA1B CASS4
ICOSLG CTC-563A5.4 RP11-157G21.2 CSF2RA PREX1 AOAH CREM GPR82 THEMIS2 RP11-43D4.2 IL10RA ID2 JUND MYO1F CD14 CD33 MRPS36P1 GALNT13 WDFY4 EGR1 CD300A PES1P2 HLA-DQB1 ARHGAP9 FOS
ZFYVE16 TBXAS1 TLR7 ITGB2 CCR5 CCR2 LILRB3 SAP30 LY86 ZNF257 IFI16 CD200R1 POU2F2 RP11-368M16.6 SESN1 BMS1P16 IRF8 JAML CMTM3 HSPA7 CYBB DNAJA4 RP3-522P13.1 DDIT4 DNAJB4
RPL39P36 BAG3 GIMAP1 RP11-507M3.1 TENT5A HERPUD1 FBXL7 PLA2G2D HSPA6 PKD1L2 HSP90AA1 ABCG2 BHLHE41 LST1 HMGN1P20 IL4I1 UBTFL8 DAB2 HSPA8P14 RP11-804M7.1 PLK5 GK CASP1 ATF5 LPAR6
RP11-477G18.1 STAB1 DSTNP2 SETP11 RAP2B AMPD3 GLIPR1 RP11-129H15.4 RNF144B ELOCP33 OR7E106P CLEC10A GPR34 RP11-122G18.9 SUB1P1 EPSTI1 SAMSN1 F13A1 RP11-2G17.1 STARD6 NAT1 CXorf38 NPM1P51 GLA RPL13P2
RP5-836E8.1 LAPTM5 CCL3L3 BMF RP11-522B15.1 RPL21P67 CYTH4 TRH HSPE1 HSPA1A SIGLEC9 RGS10 RNASET2 KLHDC7B OVGP1 NCF1C RPL12P31 RP3-341D10.1 FOSB AF228730.13 DNAJA1 NPPC AC009091.1 PKMP3 PPP1R15A
MS4A6E CPVL KCNK13 SERPINB9 CEACAM4 RP11-147K6.1 CEBPB EBI3 PYROXD1 RPS28 PXK DCANP1 CTD-2396E7.7 GPBAR1 MTCO1P28 RPL27AP8 GCC1 ST8SIA4 HAAO NCF4 RPL21P39 AC092933.4 CFAP418 CTD-2528L19.3 PEX13
TCP1P1 RPL7P31 RP11-644F5.17 U47924.6 HESX1 AL138479.3 TNFSF12 LMO2 ITM2B RP11-144L1.8 DYNAP FTH1 HACD4 HSPD1P10 HCK SLC2A14 CCL3L1 RPS7P12 AC008280.1 PLEK FTLP3 ARL4D TMEM156 AC002429.5 TPT1P10
CBX4 ZNF124 SPDYE21 HCAR1 SAT1 AC008074.1 RPL30P7 TTLL10 VSIR P2RY14 AC008759.1 SIGLEC12 WNT9B OTX2 RP11-297L17.6 ATG4C CCL3 TRPC5 ATP8B4 PRDM9 TCF21 LRRC25 SNAI1 RETN RP11-144C15.2
